lipid tube assembly
Gallus gallus, Gene Ontology annotations

The aggregation, arrangement and bonding together of a set of macromolecules to form a macromolecular complex that contains a tube of lipid surrounded by a protein coat involved in membrane shaping of vesicle membranes as they fuse or undergo fission.

Identifier: GO:0060988
Synonyms: lipid tubulation
Parent terms: is a protein-lipid complex assembly
Aspect: biological process
Evidence codes: IEA electronic annotation

Genes annotated directly (1):
- BIN1 (bridging integrator 1): involved in, IEA
